plasmodesmata-mediated intercellular transport
Arabidopsis thaliana, Gene Ontology annotations

The movement of substances between cells via plasmodesmata. Plasmodesmata is a fine cytoplasmic channel, found in all higher plants, that connects the cytoplasm of one cell to that of an adjacent cell.

Identifier: GO:0010497
Synonyms: plasmodesma-mediated cell-to-cell transport; plasmodesma-mediated intercellular transport; plasmodesmata-mediated cell-to-cell transport
Parent terms: is a intercellular transport
Aspect: biological process
Evidence codes: IBA biological aspect of ancestor; IDA direct assay; IEA electronic annotation; IGI genetic interaction; IMP mutant phenotype; ISS sequence or structural similarity; NAS non-traceable author statement

Genes annotated directly (25):
- AT1G43580 (Sphingomyelin synthetase family protein): involved in, IMP PMID:31182845
- AT2G43800 (Actin-binding FH2 (formin homology 2) family protein): acts upstream of or within, IMP PMID:30113309
- AT3G10080 (RmlC-like cupins superfamily protein): involved in, IEA
- AT3G15380 (Plasma-membrane choline transporter family protein): involved in, IMP PMID:29284002
- AT5G02460 (Dof-type zinc finger DNA-binding family protein): acts upstream of or within, IDA PMID:30626969
- AT5G26700 (RmlC-like cupins superfamily protein): involved in, IBA; IEA
- AT5G61750 (RmlC-like cupins superfamily protein): involved in, IEA
- ATHM3 (Thioredoxin superfamily protein): involved in, IMP PMID:19218459
- DOF2.4 (DNA binding with one finger 2.4): acts upstream of or within, IDA PMID:30626969
- EMB1586 (P-loop containing nucleoside triphosphate hydrolases superfamily protein): acts upstream of or within, IMP PMID:19805190
- EMB25 (DEAD/DEAH box helicase): acts upstream of or within, IMP PMID:11874921; NAS PMID:17601829
- EMB2757 (Transducin/WD40 repeat-like superfamily protein): involved in, IMP PMID:22411811; IEA
- GL22 (germin-like protein subfamily 2 member 2 precursor): acts upstream of or within, IMP PMID:22960910 | involved in, IBA; IEA
- GLP10 (germin-like protein 10): involved in, IBA; IEA
- GLP5 (germin-like protein 5): acts upstream of or within, IMP PMID:22960910 | involved in, IBA; IEA
- GLP7 (germin-like protein 7): involved in, IEA
- GLP8 (germin-like protein 8): involved in, IBA; IEA
- MPB2C (movement protein binding protein 2C): acts upstream of or within, IMP PMID:19074626 | involved in, IDA PMID:17965274; IEA; IBA
- PDLP1 (plasmodesmata-located protein 1): acts upstream of or within, IGI with PDLP3 PMID:18215111 | involved in, IBA; IEA
- PDLP2 (plasmodesmata-located protein 2): acts upstream of or within, IGI with PDLP3 PMID:18215111 | involved in, IBA; IEA
- PDLP3 (plasmodesmata-located protein 3): acts upstream of or within, IGI with PDLP1 PMID:18215111 | involved in, IBA; IEA
- PDLP4 (plasmodesmata-located protein 4): involved in, IBA
- QKY (C2 calcium/lipid-binding plant phosphoribosyltransferase family protein): involved in, IMP PMID:25256344
- STM (KNOX/ELK homeobox transcription factor): involved in, ISS
- SUB (Leucine-rich repeat protein kinase family protein): involved in, IMP PMID:25256344
